TFDP1 (transcription factor Dp-1)
Homo sapiens, LncTarD

Positively regulated targets (5):
- E-selectin: Sepsis, interact with protein, cell proliferation(+);STAT3 signaling pathway(+); Sepsis, cell proliferation(+);STAT3 signaling pathway(+); PMID 30365067
- CCL5 (C-C motif chemokine ligand 5): Sepsis, interact with protein, cell proliferation(+);STAT3 signaling pathway(+); Sepsis, cell proliferation(+);STAT3 signaling pathway(+); PMID 30365067
- CXCR1 (C-X-C motif chemokine receptor 1): Sepsis, interact with protein, cell proliferation(+);STAT3 signaling pathway(+); Sepsis, cell proliferation(+);STAT3 signaling pathway(+); PMID 30365067
- TNF (tumor necrosis factor): Sepsis, interact with protein, cell proliferation(+);STAT3 signaling pathway(+); Sepsis, cell proliferation(+);STAT3 signaling pathway(+); PMID 30365067
- CTNNB1 (catenin beta 1): Gallbladder cancer, self-renewal(+);tumorigenesis(+);cell proliferation(+);cell metastasis(+); PMID 30716440

Negatively regulated targets (3):
- IL6 (interleukin 6): Sepsis, interact with protein, cell proliferation(-);STAT3 signaling pathway(-); Sepsis, cell proliferation(-);STAT3 signaling pathway(-); PMID 30365067
- STAT3 (signal transducer and activator of transcription 3): Sepsis, interact with protein, cell proliferation(-);STAT3 signaling pathway(-); Sepsis, cell proliferation(-);STAT3 signaling pathway(-); PMID 30365067
- TLR4 (toll like receptor 4): Sepsis, interact with protein, cell proliferation(-);STAT3 signaling pathway(-); Sepsis, cell proliferation(-);STAT3 signaling pathway(-); PMID 30365067
